Gene list: Supramammillary nucleus, lateral part
Species: Mus musculus (genes given as human orthologs)
Database: Harmonizome dataset Allen Brain Atlas Adult Mouse Brain Tissue Gene Expression Profiles
Set type: tissue
Association: gene-tissue associations by differential expression of gene across tissues
Measurement: gene expression by in situ hybridization

High expression (594):
LGALS3, ACRV1, ACTL7B, LRCH1, NUP155, H2AZ2, ARHGAP6, HPX, FGF21, LRIT1, C1orf146, FAM181B, EFCAB5, PLA2R1, CRYBG2, ADCYAP1, FAM161B, CD180, DAXX, RPP21, IL6R, BDNF, RMDN2, TMPRSS11A, COL19A1,
PITX2, HIF1A, ASB9, RAD51B, IGSF6, LIN28B, ERCC8, GPATCH2, ETAA1, AMDHD2, TAP2, ISL2, RNF135, IGF2, C2orf80, EBF3, CCL2, ENPP1, NOX4, DNASE1L3, IFIT2, JPH2, AADAT, NDFIP1, AKR1B10,
SLC16A10, SCAMP4, EMG1, CD19, MYLK, ERBB4, PROM2, CEP41, TRIM71, CES4A, IRGQ, NUPR1, RWDD4, FGB, EZH2, CFAP77, TSLIG2, MAIP1, NECAP2, HACD1, C1QTNF6, ME2, NTM, PEX11G, UGT1A4,
USP29, FASTKD4, TGS1, CENPN, HYAL3, CD44, ASB15, CLCC1, URI1, SPTSSB, CHRNB1, MEIOC, CMKLR2, PLEKHF2, COL4A1, CLIC6, ADAMTS2, RNASE2, ADAM28, ZNF454, HGD, PNN, DENND4B, CHRM5, FKBP6,
ANKRD34A, SMAD2, SELP, CMC2, TDRD7, MYBPC2, SLC5A11, CPXM2, SPACA7, CDK18, TMEM79, BET1, LRRN4CL, ZNF410, CDCA7, OASL, ARMCX3, SKIDA1, BTF3L4, ZNF518B, BRINP3, MBD6, RAB30, DENND2B, TRIM27,
IFNLR1, DNER, MPZL2, DTD2, BEX4, VPS16, TOP3A, SUFU, NRSN1, PSME3, TWSG1, COL4A2, MEOX1, LAIR1, APLN, KPNA7, APOF, SMPD2, SYPL2, MUC13, ZNF879, CST5, RABL3, SLC51A, ASF1B,
SETDB1, CRIP3, GRM2, BRD1, BAIAP2L2, USP35, SCN7A, PLA2G10, CHRDL1, MST1, REPS2, NFIL3, COL11A1, NATD1, CISH, ADM, GHRHR, TMEM184B, HMGCS2, FTCD, DCN, ABHD5, CAPN9, CCDC127, INO80C,
FBXO43, RYR3, PI15, AQP7, SLC39A7, AFM, SAT2, RGS1, SNX4, TMEM196, PABPC4, EIF4EBP1, LYSMD3, FOXA1, WEE2, CHIT1, GLO1, VWA1, ZNF354A, METTL22, C1GALT1, PARVG, RNF212, NMRK1, PPM1N,
ANKS6, CPN1, TNFRSF10A, DCAF11, MKRN1, CD300E, DUSP13B, GSTA3, AIDA, RNASE10, CREBZF, RHOC, TMPRSS6, KCNH8, YTHDF2, SNCAIP, G6PC1, BMP10, CDK20, ITLN1, KCNK18, ZNF622, NTSR1, TTLL12, WDR55,
FABP5, DMRTB1, AMZ1, TM9SF4, C9orf152, IGSF10, NAGS, C2, LIN9, RBMX2, DNAJB8, MOGAT2, RNASE4, UCK2, SLCO1A2, GEMIN4, HACL1, RUFY2, PIGL, DPH6, TMEM145, MKNK1, ZMYND19, POLD2, CXCL13,
CLDN10, ANXA1, SUSD1, UNC119, DUSP2, GHDC, CYP39A1, CABP4, REEP3, CHAF1A, RAD51D, PER3, MLF1, CD74, BGN, ZNF658, DCPH1, PHLPP1, PRSS50, PCDHA2, TYRP1, CSHL1, RFC4, SULT1C3, TMEM106C,
HDAC11, ZDHHC4, F13B, ENTPD1, CCNE2, FLII, HPN, MEPCE, NUTF2, EFR3B, PWP1, CPXM1, CP, MAPK1IP1L, HDC, NOTO, CHTF18, CMTM8, OR7C2, NYX, TRIM31, FBLIM1, CLDN7, NFYC, CENPQ,
CNGA2, GAST, CAVIN2, MYCBPAP, SLC7A5, OR51I1, ART4, CCDC158, PILRA, COX16, IL10RB, PAM, VKORC1, VPS52, NAT2, PTS, POLR1D, FGF3, MGAT1, SAMHD1, RCAN1, CARF, EPS8L1, FBP2, NMRAL1,
BLOC1S1, MORN3, YDJC, OC90, PSMG2, NXPH1, IGBP1, AAR2, TMEM89, PHOSPHO2, TRIM7, OR1Q1, TAC1, CLSTN2, SMIM5, DPEP1, DNAJB13, FHL5, ARG1, CDC42EP5, RAB44, ATP11B, WDR6, A1BG, TCF25,
MAGEB1, RPS27L, RAB38, SACK1D, SEMA5A, POLR2H, P4HTM, SARDH, MAPKAPK5, SLC38A10, PRR5, DAPK2, IL2RA, CCDC8, CPNE1, NUP98, JADE1, XPC, PELI2, PAPPA, GLCE, GPX7, CCL22, GABRG2, KANSL3,
EPHB1, ERG, CKAP2L, BAG2, NRP2, CD320, GGT1, MSH4, MB, AKT1, C4orf33, CFAP58, FETUB, CCT4, NKG7, TIMP2, OR5A1, SERPING1, CTNS, NCAM1, PDZK1, UNG, CWC15, ZG16, FOXL1,
DPPA4, SPRTN, FAM76B, RRH, SLC13A3, SLC25A24, ZC2HC1B, CASTOR1, DNAAF6, TAP1, PAPSS1, PDIA5, TMPRSS11D, AAAS, HYAL1, SLC6A3, SCG2, ORMDL3, STAB1, SPATA9, MRC1, ANGPTL7, GLS, CHAD, NHLH2,
MAGEB16, ARRDC2, MAGEA11, EMP3, BPIFA3, MIA2, PDGFRB, HOXA10, MYOZ1, OR51I2, IDH2, ITIH1, OR52H1, POFUT3, IDO2, TFAP2D, MAST2, DHX34, DNA2, SLC17A2, SEC22A, CCDC71L, DDAH2, TEX11, SMTNL2,
UHRF1, INHBC, OR6S1, ALPG, CYP2E1, MS4A8, NXNL1, CD86, FABP4, KLK10, MRPL32, COL4A5, THUMPD1, ACSM4, NLRC3, OLFML3, EBP, PGLYRP1, PLSCR1, RPS24, ANXA13, TMC3, GRIK2, LYZL4, EDDM3B,
AK3, LOXL3, LDOC1, MAP3K21, TRIM6-TRIM34, NAPRT, TMPRSS7, SSBP1, LOC102723903, SEMA4A, PABPC4L, DHRS7C, TMC6, FOXB1, EPHX3, CD200R1, SPACA1, SYK, CTSE, CXCL10, NHLH1, PRKX, SPMIP8, USB1, HECA,
CINP, ARPC1B, SLC28A2, ZNF618, SERPINA11, DPH7, MIOX, CYP4F12, HADH, CREB3L3, HAND1, UPK1B, VPS28, DUOXA1, TMT1A, BBC3, SERPINA12, FAM81B, PRDM9, FGF4, ZNF275, CFAP300, ITGA10, PRRX1, GK2,
WIPF2, TMEM37, CANX, ATG7, CUL7, ARMC7, RD3, SDSL, MTSS2, MYH7, FRG1, SLC5A2, EMC6, EMCN, WNT6, FCF1, RFX7, MSRB2, SELL, MINDY1, CCDC32, KYAT1, MFSD6L, TNFRSF11B, GREM1,
PPEF2, CENPI, OBI1, TBXT, SEMA4G, FANK1, HHAT, ZBTB49, UTP14C, CST7, EGF, SYNGR2, TMEM273, MYOCD, SIRPB1, PHF1, PNPLA2, HEMGN, PCTP, RBP3, CNTN5, GNB3, ODF4, TBC1D12, SERINC1,
MYOC, RSPH3, GPR22, HVCN1, BSPRY, KRCC1, CARMIL3, IL7R, PTGFR, RBBP8, SPATA4, CAV1, PLET1, CELA1, DAPL1, POU2F2, ENG, LMO4, NT5C3A

Low expression (622):
YBX2 LMNB1 RPF1 PLEKHG4 PIGW LRRN4 ABHD6 TRIM11 C19orf18 MAP3K10 MARCHF9 BARX1 OLFM4 ORMDL2 HKDC1 CCDC121 TDP2 RFT1 NPM3 ZNF296 RNF20 GPR141 PRSS46P EIF2AK1 CFAP184
CFAP53 RNF4 CDKN2A SLC29A2 FBXL15 ADGRG7 NLRP4 ITGB1BP2 UFD1 TWIST1 ALOXE3 CABCOCO1 ZNF367 TFAP2A C16orf46 TYW1 DIXDC1 ZFAND1 KRT75 GTPBP3 CES5A POLD3 PRADC1 WDR64 PDCD2L
PRR29 SLC38A9 DSC1 WDFY2 ZDHHC8 GLP2R FOXI2 MNAT1 TRMT61A NIT1 OAZ3 NAA30 PKP2 TBC1D2 PEDS1 RAB4B ASPRV1 MRPL30 CSAD SLC17A7 MYF5 LRRIQ3 KLHDC1 GPBAR1 RRP9
TBC1D30 MTDH BFSP1 RHOBTB1 FOXK1 TMEM41A JAGN1 PRKD1 FKTN DCST1 CD40LG SNIP1 ISG20L2 NDUFA8 DNAI1 TMEM167B F2RL3 R3HCC1L ATG14 C3orf18 WNK4 ADCY1 DYNC2I1 CCDC110 FEM1A
WASF2 MEIOB EEF1AKMT2 SORBS1 CFAP96 TMEM170A OIT3 SLC26A9 URB1 NPTX1 RUNX1T1 GIMAP6 PIN4 POLI METTL1 KLF12 SAFB2 CUL9 PSPN MSN RALGPS1 EFR3A PLEKHS1 USP44 JMJD1C
PHIP CHPF UNC13D TRPV2 STAC FPGT TENT4A LZTS1 DGKE DPF3 SVOPL LMTK2 RRM2 RTN4R CD8A STK10 ABO HIVEP3 RP2 TTLL4 PSMA8 HARS1 LIN28A TMED9 TTI2
GRAP ZNF516 RIPK1 EIF5B MED20 TSEN54 GEMIN8 SERTAD2 PDGFB VPS13A KIF2B MCL1 TPCN1 LGI1 ABRAXAS1 TCTN2 DGKI MYOM2 STARD3 FBXO47 KPNA4 TSEN15 MEFV HSF1 TMEM114
GATAD2A FBXW7 FCRL1 OSTF1 MSTN ANGEL1 KLHL41 DCBLD2 SCYL3 SSTR4 ADA CNEP1R1 SLC25A40 KLK8 GLCCI1 MFSD8 TMEM102 DCLK1 LDAH MAPK14 LOC100652824 NUP188 LRRIQ1 DPM1 IFT20
ZBTB16 PDE10A DMXL1 GPKOW DPY19L4 MANEA APBA2 ASXL1 ZNHIT2 IFT122 DACT1 ODAD3 CD70 GSKIP PTPRS NKAP PLCXD3 KHNYN SUPT4H1 PDS5A TOGARAM1 LRP12 GTSF1L TLK1 TP73
CYB561A3 SCUBE2 CCDC60 TPRG1 TEN1 ELAPOR2 IFNGR1 GOLGA1 CHM NPLOC4 SLX4IP HIRA PRPF39 CIT E2F8 PHOSPHO1 ZNF668 ZNF804A RMC1 ARL14EPL ZFP62 CCDC191 ZP3 SCFD1 RBP2
SPRED2 TNFRSF13B BCOR NAALADL1 NDUFB6 PWWP2B BSN MCAT POMT1 MREG APEX1 IER5L TCEANC2 KLHL40 WDR59 TEX26 FAM91A1 SIGLEC8 SLC22A14 OAS3 SGCD NUP214 MRPL44 WBP11 VIRMA
PPIL4 YOD1 GPATCH1 DIAPH1 EPC1 CFAP44 WASHC5 SLC15A5 PACSIN3 TXK CITED1 DMRTC2 IL18RAP KCTD17 TBX4 NSMCE3 CREBBP ZNF775 FYCO1 IFT140 PRR32 GALK2 SLIT3 ZNF471 HIF1AN
LAPTM4B KRT36 OTUD4 SPOUT1 IQCF5 ZNF800 ADTRP PSMD12 MMP24 SOX30 TRPA1 UNC50 KLF13 PIGX PRDM15 BCL2L15 PNPLA5 AKAP14 SYDE2 TNS3 GRAMD1B ULK1 SCTR DDHD2 SLC45A4
SALL2 COG4 PARP1 TRIM9 RASEF XPOT CCR4 CTCF ARL5B SALL1 CEP192 GKN2 PILRB CCDC87 MSL2 HSPBAP1 CDK8 HS3ST2 TRIM72 PTRH1 TMEM215 CFAP157 ANGPTL4 ACVR1C NCAPD2
ADGRG3 OR10C1 CFAP45 TRAPPC1 SLC36A3 CC2D1B CTBP2 IRS2 JPH1 MTPAP ATP10A LOC100505767 DUSP5 BMPR1B MSRB1 GAL3ST2 TEX56P MRRF PCDHGB4 CPNE4 SLC39A2 MED26 SPICE1 SYNCRIP CCDC126
SYVN1 ENTREP2 IHO1 MAP2K7 PIGB HES2 FAM171A1 CEP76 TMEM202 LCN6 JAZF1 DDIT4 ZC3H11A FSTL4 CCL13 FYRD1 ABCD2 CLEC18B YIPF3 COX20 PRR3 CNNM2 RS1 NSUN7 JMJD6
MRPL53 ADCY9 SOWAHD DUSP18 COL20A1 ZNF316 NFAM1 IL17A ANKRD35 CTRB2 VTI1A CALHM6 WDR13 NAPA GTF2A1 AP1AR DNAJC28 GGPS1 WDR89 MAB21L4 ADRA1A H2AJ CUEDC1 SLAMF6 BRSK2
WDR76 IL13 DUSP28 KDM5C TAF3 SKP2 ZIC3 LGALSL DDA1 DUOX1 PRKAG1 STIM2 HOXD3 WDR82 MCU GDNF CHP2 SSUH2 BAZ1A NUP62 FOXA3 CAMTA2 TIAM1 THSD7A SACK1A
CD2AP H1-3 PAQR9 ERCC6L2 RPS19BP1 OVOS2P MEAF6 RPS6KA1 LRCH2 GMPPA RNF7 UFM1 DCAF15 HOMER3 FAR2 CDC40 KCNK6 KLHL30 TUT7 KRT12 SLC30A3 GLTPD2 KIAA1549L H2BC7 GCDH
PLPBP KLF8 CBL DNAJB14 NFKBID MSC POLRMT HGS PLAC8L1 TNMD ZC3HAV1L REN LMAN2 ADRA1D ACTR1B CDK6 GNG13 CRIM1 KIF21B MRPL3 ZAN ATP5MK HPS6 PGBD1 PCNX2
IRF4 POU4F2 THRSP PAN2 PRDM10 AREL1 ZBTB25 SEC23IP MYDGF SCO1 CALHM4 PMS2 SLC25A26 ARL4D CLDN18 CHRNA10 ARHGAP39 SYNE4 LMO1 PRRT3 ALOX12 RNASE6 RMDN3 ABCG1 CPT1C
MPHOSPH10 CFAP91 CCR3 BOD1L1 CCR2 OPN4 G2E3 SCGN PEBP4 NADK2 EIF1AD AHCYL1 WDR44 HEG1 TESC DOK7 HAPLN1 IFT54 STYXL2 ZDHHC7 POLG WDR7 DNAI2 KLHL12 C1orf116
TMEM174 CEP89 ATP2B1 TMEM216 RPS6KB1 SLC12A9 BCL7A UPK1A DNAH5 SHISA6 ASB12 SNTB2 VAMP8 OMD TEDC1 LAMP5 MSH3 BAG5 PSPC1 POLR1E LPAR2 MED22 KRT4 MFAP3L ATP2B2
NASP ITPR2 PAK1 EID2 ATL2 POP5 NCAPD3 CFAP100 EHD3 METTL3 TPM3 H3C8 AP4S1 QTRT2 ANGPTL6 PTGES CFAP221 PCCB POLDIP3 AMTN LOC101928220 POLR3A XTBD1 GAPDH BRAP
AOPEP SFMBT1 PPIG TMEM220 GPR180 CHCHD7 TTC9B FAM90A1 SPINDOC SGCB MPDZ SGCA FABP1 C6orf120 HEY1 KRT79 NELL1 TM2D1 NHLRC3 DNAJC14 RNF146 TBR1
